Organism: Homo sapiens
Source: Gene Ontology annotations
Aspect: molecular function
Evidence codes: IBA biological aspect of ancestor; IDA direct assay; IEA electronic annotation; IMP mutant phenotype; NAS non-traceable author statement; TAS traceable author statement

Genes annotated directly (14):
- CCNK (cyclin K): enables, IDA PMID:9632813
- CDK1 (cyclin dependent kinase 1): enables, IDA (part of microtubule cytoskeleton organization involved in mitosis; has input MAP4; directly negatively regulates microtubule stabilizing activity) PMID:10791892; IDA PMID:11069302; IDA PMID:18477460; IDA (has input RBBP8) PMID:19202191; 13 more
- CDK10 (cyclin dependent kinase 10): enables, TAS PMID:8084611; IEA
- CDK11A (cyclin dependent kinase 11A): enables, IDA (has input SF3B1; part of regulation of mRNA splicing, via spliceosome) PMID:36104565; IDA (part of regulation of mRNA splicing, via spliceosome) PMID:38059508; IEA
- CDK11B (cyclin dependent kinase 11B): enables, IDA (has input SF3B1; part of regulation of mRNA splicing, via spliceosome) PMID:36104565; IDA (part of regulation of mRNA splicing, via spliceosome) PMID:38059508; IEA
- CDK14 (cyclin dependent kinase 14): enables, IMP PMID:19524571; IMP PMID:20059949; IEA; IBA
- CDK2 (cyclin dependent kinase 2): enables, IDA PMID:21596315; IDA (has input SUV39H1) PMID:24728993; IDA (has input NBN) PMID:28216226; TAS; 2 more
- CDK3 (cyclin dependent kinase 3): enables, TAS PMID:1639063; IEA; IBA
- CDK4 (cyclin dependent kinase 4): enables, IDA (part of G1/S transition of mitotic cell cycle; has input RB1) PMID:19237565; IDA PMID:8114739; TAS; IEA; 1 more
- CDK5 (cyclin dependent kinase 5): enables, TAS; IBA
- CDK6 (cyclin dependent kinase 6): enables, IDA PMID:8114739; IEA; IBA
- CDK7 (cyclin dependent kinase 7): enables, TAS PMID:8208544; IEA; IBA
- CDK9 (cyclin dependent kinase 9): enables, TAS PMID:10866664; IDA PMID:12037670; IDA (part of positive regulation of transcription elongation by RNA polymerase II; occurs in nucleus; has input NELFE; directly negatively regulates mRNA binding) PMID:14701750; IEA; 1 more
- CDKL1 (cyclin dependent kinase like 1): enables, TAS PMID:1639063; IEA

Genes annotated directly: enables, IEA (10):
- CCND3 (cyclin D3)
- CDK12 (cyclin dependent kinase 12)
- CDK13 (cyclin dependent kinase 13)
- CDK20 (cyclin dependent kinase 20)
- CDKL2 (cyclin dependent kinase like 2)
- CDKL3 (cyclin dependent kinase like 3)
- CDKL4 (cyclin dependent kinase like 4)
- CDKL5 (cyclin dependent kinase like 5)
- MOK (MOK protein kinase)
- VRK3

Genes annotated directly: enables, IEA; IBA (6):
CDK16 CDK18 CDK15 CDK19 CDK17 CDK8

Complexes and other annotated entities (28):
- Cyclin L2-CDK11B(p110) complex: enables, NAS PMID:23178491
- Cyclin L2-CDK11A(p58) complex: enables, NAS PMID:2217177
- Positive transcription elongation factor B, CDK9-cyclinT2b complex: enables, IDA PMID:9499409
- Cyclin Y-CDK14 complex: enables, IDA PMID:19524571
- Cyclin D3-CDK6 complex: enables, IDA PMID:8114739
- Cyclin L1-CDK11A(p58) complex: enables, NAS PMID:2217177
- Cyclin D1-CDK6 complex: enables, IDA PMID:8114739
- Cyclin-dependent protein kinase 5 holoenzyme complex, p25 variant: enables, IDA PMID:16039528
- Cyclin D3-CDK4 complex: enables, IDA PMID:19237555
- Cyclin A2-CDK2 complex: enables, IDA PMID:12244298
- Cyclin L1-CDK11A(p110) complex: enables, NAS PMID:23178491
- Cyclin E1-CDK2 complex: enables, IDA PMID:23853094
- Cyclin L2-CDK11B(p58) complex: enables, NAS PMID:2217177
- Cyclin L1-CDK11B(p58) complex: enables, NAS PMID:2217177
- Positive transcription elongation factor B, CDK9-cyclinT2a complex: enables, IDA PMID:9499409
- Cyclin D1-CDK4 complex: enables, IDA PMID:19237565
- Cyclin L2-CDK11A(p110) complex: enables, NAS PMID:23178491
- Cyclin Y-CDK16 complex: enables, IDA PMID:19524571
- Positive transcription elongation factor B, CDK9-cyclinT1 complex: enables, IDA PMID:10866664
- Cyclin C-CDK8 complex: enables, IDA PMID:15009212
- Cyclin K-CDK13 complex: enables, IDA PMID:26748711
- Cyclin-dependent protein kinase 5 holoenzyme complex, p35 variant: enables, IDA PMID:16039528
- Cyclin K-CDK12 complex: enables, IDA PMID:26597175
- Cyclin L1-CDK11B(p110) complex: enables, NAS PMID:23178491
- Cyclin M-CDK10 complex: enables, IDA PMID:24218572
- Cyclin C-CDK3 complex: enables, IDA PMID:15084261
- Cyclin D2-CDK4 complex: enables, IDA PMID:11896535
- CKM complex variant 1: enables, IDA PMID:19047373

GO term: cyclin-dependent protein serine/threonine kinase activity
Cyclin-dependent catalysis of the reactions: ATP + protein serine = ADP + protein serine phosphate, and ATP + protein threonine = ADP + protein threonine phosphate.
Identifier: GO:0004693
Synonyms: CDK activity; CDK, catalytic subunit activity; cyclin-dependent protein kinase, intrinsic catalyst activity
Parent terms: is a protein serine/threonine kinase activity; is a cyclin-dependent protein kinase activity
